Organism: Drosophila melanogaster
Source: FlyEnrichr library GO Biological Process GeneRIF
Set type: genes linked to the term through PubMed papers that mention both

Genes (10):
- Delta (delta)
- Hsc70-4 (Heat shock protein 70 cognate 4)
- Hsp67Bc (Heat shock gene 67Bc)
- mib1 (mind bomb 1)
- mir-125 (mir-125 stem loop)
- N (Notch)
- neur (neuralized)
- Rbfox1 (RNA-binding Fox protein 1)
- Su(H) (Suppressor of Hairless)
- TBPH (TAR DNA-binding protein-43 homolog)

Set: lateral inhibition (GO:0046331)
